Organism: Mus musculus
Source: miEAA, GO Annotations indirect mature

microRNAs (3):
- mmu-miR-26a-5p
- mmu-miR-17-5p
- mmu-miR-15a-5p

microRNA set: regulation of ATP metabolic process (GO:1903578)
